# abnormal areal bone mineral density

Organism: Mus musculus
Source: Mouse Genome Informatics, Mammalian Phenotype annotations of single-gene genotypes

anomaly of the mineral mass per unit area of bone, the hard, rigid form of connective tissue constituting most of the skeleton of vertebrates and composed chiefly of calcium salts; expressed as the amount of mineral per area cm^2 of bone (usually in g/cm^2), with results generated from Dual-energy X-ray absorptiometry (DXA or DEXA) tests

Genes whose perturbation gives this phenotype (2):
- Tnfsf11 (tumor necrosis factor (ligand) superfamily, member 11): Tnfsf11<gum>/Tnfsf11<gum> PMID:26234751
- Rdns: Rdns/Rdns<+> PMID:26234751

Further genes annotated to more specific terms (15):
Bmp5, Clcn7, Ddx10, Duox2, Esr1, Ghr, Lrp5, m12137Asr, m12184Asr, Ppib, Siglec15, Sost, Thra, Zbtb40, Zfp467

Identifier: MP:0013614
Synonyms: abnormal aBMD; abnormal areal bone density
Parent terms: is a abnormal bone mineral density
Child terms with annotated genes: increased areal bone mineral density (6); decreased areal bone mineral density (10)
